Relations of Homo sapiens LPIN2 in curated interaction databases, through Pathway Commons

LPIN2 interacts with BTRC (BioGRID) [PMID 33961781]; COP1 (BioGRID) [PMID 37689310]; DCAF11 (BioGRID) [PMID 37689310]; DCAF4 (BioGRID) [PMID 37689310]; DYRK1A (BioGRID) [PMID 33961781]; DYRK1B (IntAct/BioGRID) [PMID 32707033, 33961781]; FBXW11 (BioGRID) [PMID 25332235, 25515538, 33961781]; FBXW8 (BioGRID) [PMID 37689310]; FNTB (BioGRID) [PMID 33961781]; GNB2 (BioGRID) [PMID 37689310]; GRWD1 (BioGRID) [PMID 37689310]; LPIN1 (BioGRID) [PMID 33961781]; LPIN3 (IntAct/BioGRID) [PMID 28514442, 33961781]; NRDC (BioGRID) [PMID 33961781]; PPP1CA (IntAct/BioGRID) [PMID 22321011]; PRKD1 (BioGRID) [PMID 33961781]; SMAD4 (BioGRID) [PMID 31932471]; VIRMA (BioGRID) [PMID 29507755]; YWHAE (BioGRID) [PMID 35271311]; YWHAZ (BioGRID) [PMID 35271311]; ZRANB1 (BioGRID) [PMID 35944360].